STMN2
Homo sapiens, miEAA, NPInter mature

microRNAs (109):
hsa-miR-103a-2-5p, hsa-miR-107, hsa-miR-1180-3p, hsa-miR-1184, hsa-miR-1200, hsa-miR-1207-3p, hsa-miR-1237-3p, hsa-miR-1248, hsa-miR-1253, hsa-miR-1267, hsa-miR-1268a, hsa-miR-1271-5p, hsa-miR-1275, hsa-miR-1276, hsa-miR-128-3p, hsa-miR-1295a, hsa-miR-1301-3p, hsa-miR-1324, hsa-miR-133a-3p, hsa-miR-133b, hsa-miR-136-3p, hsa-miR-145-3p, hsa-miR-146a-3p, hsa-miR-146b-3p, hsa-miR-1539,
hsa-miR-15a-3p, hsa-miR-15b-3p, hsa-miR-16-1-3p, hsa-miR-181a-3p, hsa-miR-181c-3p, hsa-miR-1909-3p, hsa-miR-192-3p, hsa-miR-195-3p, hsa-miR-1972, hsa-miR-205-3p, hsa-miR-2114-3p, hsa-miR-2278, hsa-miR-3065-3p, hsa-miR-30a-3p, hsa-miR-30d-3p, hsa-miR-30e-3p, hsa-miR-3151-5p, hsa-miR-3157-5p, hsa-miR-3166, hsa-miR-3180-3p, hsa-miR-3184-5p, hsa-miR-3187-3p, hsa-miR-3196, hsa-miR-335-3p, hsa-miR-346,
hsa-miR-34b-3p, hsa-miR-362-3p, hsa-miR-373-3p, hsa-miR-374a-3p, hsa-miR-374b-3p, hsa-miR-375-3p, hsa-miR-412-3p, hsa-miR-423-3p, hsa-miR-424-3p, hsa-miR-4254, hsa-miR-4260, hsa-miR-4268, hsa-miR-4276, hsa-miR-4278, hsa-miR-4279, hsa-miR-4287, hsa-miR-4290, hsa-miR-4312, hsa-miR-4324, hsa-miR-449c-3p, hsa-miR-450a-5p, hsa-miR-484, hsa-miR-490-3p, hsa-miR-491-3p, hsa-miR-497-3p,
hsa-miR-500b-5p, hsa-miR-502-3p, hsa-miR-503-5p, hsa-miR-509-3-5p, hsa-miR-509-3p, hsa-miR-515-3p, hsa-miR-516a-3p, hsa-miR-516b-3p, hsa-miR-519e-3p, hsa-miR-539-5p, hsa-miR-541-3p, hsa-miR-542-3p, hsa-miR-576-3p, hsa-miR-587, hsa-miR-607, hsa-miR-616-3p, hsa-miR-617, hsa-miR-619-3p, hsa-miR-623, hsa-miR-642a-5p, hsa-miR-646, hsa-miR-651-5p, hsa-miR-653-5p, hsa-miR-654-3p, hsa-miR-655-3p,
hsa-miR-744-3p, hsa-miR-877-3p, hsa-miR-885-3p, hsa-miR-9-3p, hsa-miR-92a-2-5p, hsa-miR-937-3p, hsa-miR-940, hsa-miR-942-5p, hsa-miR-96-3p
